# protein-glycine ligase activity

Organism: Dictyostelium discoideum
Source: Gene Ontology annotations
Aspect: molecular function
Evidence codes: IEA electronic annotation

Catalysis of the reaction: ATP + glycine + L-glutamyl-[protein] = ADP + glycyl-L-glutamyl-[protein] + H+ + phosphate.

Genes annotated directly (1):
- DDB_G0281541 (hypothetical protein): enables, IEA

Identifier: GO:0070735
Synonyms: protein glycylase activity
Parent terms: is a acid-amino acid ligase activity; is a catalytic activity, acting on a protein
Child terms with annotated genes: protein-glycine ligase activity, initiating (1)
